GO term: GDP-Man:Man(3)GlcNAc(2)-PP-Dol alpha-1,2-mannosyltransferase activity
Species: Danio rerio
Database: Gene Ontology annotations
Description: Catalysis of the reaction: an alpha-D-Man-(1->3)-[alpha-D-Man-(1->6)]-beta-D-Man-(1->4)-beta-D-GlcNAc-(1->4)-alpha-D-GlcNAc-diphospho-di-trans,poly-cis-dolichol + 2 GDP-alpha-D-mannose = an alpha-D-Man-(1->2)-alpha-D-Man-(1->2)-alpha-D-Man-(1->3)-[alpha-D-Man-(1->6)]-beta-D-Man-(1->4)-beta-D-GlcNAc-(1->4)-alpha-D-GlcNAc-diphospho-di-trans,poly-cis-dolichol + 2 GDP + 2 H+.
Identifier: GO:0004377
Parent terms: is a alpha-1,2-mannosyltransferase activity; is a GlcNAc(2)-PP-Dol mannosyltransferase activity
Aspect: molecular function
Evidence codes: IBA biological aspect of ancestor; IEA electronic annotation; ISS sequence or structural similarity

Genes annotated directly (1):
- alg11 (ALG11 alpha-1,2-mannosyltransferase): enables, IEA; ISS; IBA
